CMP-N-acetylneuraminate transmembrane transporter activity
Mus musculus, Gene Ontology annotations

Enables the transfer of a CMP-N-acetylneuraminate from one side of a membrane to the other.

Identifier: GO:0005456
Parent terms: is a pyrimidine nucleotide-sugar transmembrane transporter activity
Aspect: molecular function
Evidence codes: IBA biological aspect of ancestor; IDA direct assay

Genes annotated directly (1):
- Slc35a1 (solute carrier family 35 (CMP-sialic acid transporter), member 1): enables, IDA PMID:10085119; IDA PMID:30985278; IBA
